Phenotype: tight junction defective
Species: Caenorhabditis elegans
Database: WormBase phenotype annotations
Description: Any perturbation in the belt-like region of very close contact between the plasma membranes of adjacent cells that results in the complete occlusion of the intercellular space.
Identifier: WBPhenotype:0001746
Synonyms: zonula occludens abnormal
Parent terms: is a intercellular junction variant

Genes whose perturbation gives this phenotype (1):
- dlg-1 (Disks large homolog 1): (RNAi) WBPaper00004765
